Transcription factor: Hcfc1 (host cell factor C1)
Species: Mus musculus
Database: TFLink, small-scale evidence

Targets (1):
- Rb1 (RB transcriptional corepressor 1): chromatin immunoprecipitation assay, inferred by curator [GTRD, TRRUST]; PMID 15966902, 29087512, 27924024
